A431
Homo sapiens, Enrichr library ARCHS4 Cell-lines

Set type: genes most highly and specifically expressed in a cell line or tissue across uniformly processed public RNA-seq samples
Resource: http://amp.pharm.mssm.edu/archs4

Genes (2393):
AADACL3, ABCB11, ABCC5, ABHD17C, ABLIM1, ABLIM2, ABLIM3, ABO, ACAP2, ACBD3, ACBD5, ACE2, ACER2, ACKR3, ACKR5, ACOT4, ACOXL, ACP5, ACSL1, ACSS2, ACTBL2, ACTBP1, ACTG1P1, ACTR6, ACY3,
ADAD2, ADAM10, ADAM8, ADAMTS12, ADAMTS20, ADAMTSL4, ADAP1, ADGRE1, ADGRF1, ADGRF2P, ADGRF4, ADGRG1, ADIPOR2, ADIRF, ADK, ADM, ADRA1B, ADRB2, ADRB3, AFAP1L1, AFAP1L2, AGAP7P, AGO1, AHCTF1, AHNAK2,
AHR, AIM2, AJAP1, AK3P3, AK8, AKAP13, AKR1B1, AKR1C2, ALCAM, ALDH1A1, ALDH1A3, ALDH1L1, ALDH1L2, ALDH3A1, ALDH3B2, ALDH8A1, ALG1L1P, ALK, ALOX12, ALPG, ALPK1, ALPP, ALS2CL, AMDHD1, AMIGO2,
AMOTL2, AMTN, AMZ2P2, ANK3, ANKIB1, ANKRD18B, ANKRD2, ANKRD20A10P, ANKRD22, ANKRD65, ANLN, ANO1, ANOS1, ANTXRL, ANXA1, ANXA10, ANXA8, ANXA8L1, AOC1, AP1M2, APCDD1L, APELA, APOBEC3G, APOL1, APOL3,
APOL6, APOLD1, AQP3, AQP7, ARAP2, ARAP3, AREG, ARF6, ARFGEF1, ARFGEF3, ARGFXP1, ARHGAP23, ARHGAP23P1, ARHGAP29, ARHGAP40, ARHGAP5, ARHGAP8, ARHGEF28, ARHGEF34P, ARHGEF35, ARHGEF37, ARHGEF4, ARHGEF5, ARL10, ARL13A,
ARL14, ARL2-SNX15, ARL4AP1, ARL4AP2, ARL4C, ARL9, ARPC3P1, ARSI, ARTN, ASAH2B, ASAP2, ASB13, ASCL3, ASCL4, ASIP, ASPG, ASPH, ASS1, ASS1P9, ATG3, ATG5, ATP10D, ATP11B, ATP13A3, ATP2C1,
ATP5F1AP10, ATP5MC1P6, ATP5MFP6, ATP5MKP1, ATP5PD, ATP5PDP4, ATP6V1A, ATP6V1B1, ATP6V1C1, ATP8B1, ATP9A, ATR, ATXN10, AZIN1, B2M, B3GALNT1P1, B3GALT5, B3GNT3, B3GNT5, B3GNT7, B4GALT5, BAG4, BAK1, BANF1P2, BARX2,
BBOF1, BBOX1, BBS2, BBX, BCAM, BCAR3, BCAT1, BCHE, BCL10, BCL11A, BCL2L10, BCL2L13, BCL2L14, BCL2L2, BCO1, BDH2P1, BDKRB1, BDKRB2, BECN2, BHLHE41, BICD2, BID, BIK, BIN1, BLCAP,
BLNK, BMAL2, BMPR1AP2, BMS1P11, BMS1P3, BNC1, BOLL, BRD7P1, BRD7P5, BROX, BTBD10, BTBD16, BTBD8, BTC, BTF3P10, BTF3P12, BUD31P2, C1orf116, C1R, C2CD4D, C3, C7orf57, C9, CA2, CA3,
CA9, CABP5, CACNG1, CACNG4, CACUL1, CADM4, CALB2, CALM2P3, CALML3, CALML5, CALR4P, CAMK2A, CAMK2G, CAMK2N1, CAMSAP2, CAP1, CAPG, CAPN14, CAPN2, CAPNS1P1, CAPNS2, CAPZA1, CARD11, CARD16, CARS1,
CASP1, CASP7, CASQ2, CASR, CATSPER1, CAV1, CAV2, CAVIN3, CBLC, CBX3, CBX3P9, CCBE1, CCDC187, CCDC24, CCDC25, CCDC33, CCDC6, CCDC68, CCDC80, CCDC87, CCL16, CCL17, CCL22, CCN6, CCND1,
CCSER1, CCSER2, CCT6A, CCT7P1, CD109, CD14, CD164L2, CD177, CD200R1, CD200R1L, CD22, CD24, CD24P2, CD27, CD274, CD2AP, CD300E, CD40, CD44, CD46, CD47, CD5L, CD68, CD86, CD9,
CDA, CDC42BPG, CDC42P1, CDC42P3, CDC50B, CDCP1, CDH1, CDH13, CDH23, CDH3, CDH5, CDH8, CDK7, CDKL2, CDS1, CEACAM6, CEACAMP1, CEACAMP11, CENPQ, CEP128, CEP295NL, CEP55, CERS3, CETN4P, CFAP144,
CFAP251, CFAP263, CFAP43, CFAP45, CFAP47, CFAP57, CFAP61, CFAP91, CFB, CGAS, CGB7, CH25H, CHCHD2, CHIC1, CHMP4C, CHRND, CHRNG, CILK1, CIMAP1B, CIMAP2, CITED4, CKMT1B, CLCA1, CLCA2, CLCN1,
CLCN3P1, CLDN1, CLDN11, CLDN16, CLDN24, CLDN4, CLDN7, CLDN8, CLEC12A, CLEC12B, CLEC1B, CLEC2B, CLEC4D, CLIP4, CLOCK, CLPS, CLTRN, CLXN, CMPK2, CMTM6, CNBP, CNGA1, CNGB1, CNGB3, CNOT6LP1,
CNTN1, COL12A1, COL17A1, COL28A1, COL7A1, COL8A1, COL8A2, COMMD2, COPZ2, COX4I1P2, COX6B1P3, COX6CP3, COX8C, CPNE1, CPNE3, CPXCR1, CRABP2, CRACDL, CREG1, CREG2, CRIP1, CRISPLD2, CROCCP5, CRYBA1, CRYBG2,
CRYBG3, CRYGFP, CSAG2, CSAG3, CSF2, CSKMT, CST9LP2, CSTA, CSTB, CT62, CTAGE12P, CTAGE15, CTAGE4, CTAGE8, CTBS, CTNND1, CTSD, CTSH, CTSL3P, CTSLP2, CTTN, CTTNBP2NL, CXADRP2, CXCL1, CXCL10,
CXCL11, CXCL17, CXCL8, CYBRD1, CYLD, CYMP, CYP11B1, CYP1A1, CYP1B1, CYP24A1, CYP2A13, CYP2A6, CYP2A7, CYP2AB1P, CYP2AC1P, CYP2S1, CYP4F11, CYP51A1, CYP51A1P1, CYP51A1P2, CYP51A1P3, CYRIB, CYTH3, DAB2IP, DACT3,
DAOA, DAPP1, DBNDD2, DCTN6, DCUN1D1, DDIT4, DDR1, DDX47, DDX60, DDX60L, DEF6, DEFB109D, DENND2C, DENND2D, DENND4C, DGAT2L6, DGKH, DHRS3, DHRS9, DHX32, DHX58, DIPK1A, DKK1, DKK3, DLG1,
DLK2, DLL1, DMKN, DMP1, DNAAF11, DNAH5, DNAI7, DNAJA2, DNAJA4, DNAJB3P, DNAJC13, DNAJC19P9, DNM1P24, DOCK9, DPCD, DPY19L2P5, DPYD, DQX1, DRC1, DRC11, DSC2, DSE, DSG2, DSG3, DSPP,
DSTN, DTX1, DTX3L, DTX4, DUOX1, DUOX2, DUOXA1, DUOXA2, DUSP10, DUSP5, DUSP5P1, DUSP6, DUTP6, DUXAP8, DYNC2LI1, DYNLRB2, DYRK2, DZIP1, E2F1, E2F6P4, EBAG9P1, ECHDC3, ECM1, ECM2, ECT2,
EDAR, EDARADD, EDIL3, EEF1A1P2, EEF1A1P21, EEF1A1P26, EEF1A1P30, EEF1A1P31, EEF1A1P36, EEF1A1P41, EFCAB14, EFEMP1, EFNB1, EFR3A, EFS, EGFR, EGR3, EHD3, EHF, EHHADH, EIF1AXP1, EIF1AXP2, EIF1P4, EIF2A, EIF2AK2,
EIF2S2P2, EIF2S2P3, EIF3EP1, EIF4A2, EIF4A2P1, EIF4A2P4, EIF4BP2, EIF4EBP1P1, EIF4EBP3, EIF4EP3, ELAVL2, ELF3, ELK3, ELMO3, ELOBP2, ELOVL4, ELOVL7, ELP3, EMB, EMBP1, EMC2, EMP1, EMP2, EN1, ENDOU,
ENO1P1, ENPP7P4, ENSAP1, EPB41L1, EPCAM, EPHA1, EPHA2, EPHA3, EPHB2, EPHB3, EPHB6, EPN3, EPPK1, EPS15, EPSTI1, ERBB3, ERBIN, EREG, ERG, ERLEC1P1, ERMP1, ERP27, ERVMER34-1, ESCO2, ESF1,
ESRP1, ESX1, ETS1, ETV3, ETV6, ETV7, EVPL, EXOC6B, EXT1, EXTL3, EYA2, EZR, F11R, FABP5P15, FABP5P5, FADD, FAM110C, FAM131B, FAM131C, FAM133DP, FAM151A, FAM169A, FAM177A1P1, FAM181B, FAM20B,
FAM25A, FAM25G, FAM3C, FAM3C2P, FAM81A, FAM86JP, FAM90A11, FANK1, FAT1, FAT2, FBLIM1, FBXO16, FBXO32, FBXO36, FBXO39, FBXO45, FBXW10B, FBXW4, FCGR1A, FCN3, FDPSP7, FEM1B, FERMT1, FGD1, FGD3,
FGD4, FGD6, FGF11, FGF14, FGF2, FGFBP1, FGFR2, FGR, FHAD1, FHIP1A, FHOD3, FKBP9P1, FLOT1, FNBP1P1, FNTA, FNTAP1, FOLR3, FOSL1, FOXD2, FOXE1, FOXF2, FOXK1, FOXL1, FOXN1, FOXO3,
FOXQ1, FRG2EP, FRK, FRMD3, FRMD4B, FRMD6, FRRS1, FST, FTH1P12, FTH1P25, FTH1P4, FTH1P8, FUCA1P1, FUNDC2P4, FUT2BP, FUT3, FXR1, FXYD3, FXYD5, FYB1, FYTTD1, FZD10, FZD3, FZD6, GABARAPL3,
GABRA3, GABRR1, GALNT12, GALNT14, GALNT18, GALNT3, GALNT4, GALNT6, GAN, GAPDHP22, GAPDHP39, GAPDHP46, GAPDHP54, GAREM1, GAST, GBP1, GBP2, GBP3, GBP4, GBP6, GBP7, GCLC, GCLM, GCNT1, GCNT1P1,
GCNT1P3, GCNT4, GCOM1, GDA, GDPD2, GGT6, GH1, GIMAP2, GJA3, GJB2, GJB3, GJB4, GJB5, GJB6, GJB7, GLDN, GLRX3P2, GLTP, GLUD1, GLUD1P6, GLULP4, GLYAT, GMCL2, GML, GMPS,
GNA15, GNAI1, GNAI3, GNE, GNG12, GNG5P3, GNGT1, GNL1, GNPDA1, GOLGA2P1, GOLGA2P9, GOLGA5P1, GOLGA7B, GOLGB1, GOLPH3L, GPATCH2, GPC1, GPNMB, GPR150, GPR153, GPR158, GPR171, GPR176, GPR21, GPR34,
GPR39, GPR87, GPRC5A, GPRIN2, GPX2, GPX7, GRAMD1C, GRAMD2A, GRAMD2B, GRAMD4P7, GRB7, GRHL2, GRHL3, GSAP, GSDMC, GSDMD, GSDME, GSTM1, GSTM2P1, GSTM3P2, GSTM5, GSTO2, GSTO3P, GSTP1, GTF2E2,
GUCA1C, GUCY2D, H1-1, H1-2, H1-3, H1-4, H1-5, H2AC12, H2AC14, H2AC16, H2AC17, H2AC18, H2AC20, H2AC21, H2AC4, H2AC7, H2AC8, H2AZP4, H2AZP5, H2BC10, H2BC11, H2BC13, H2BC14, H2BC17, H2BC18,
H2BC21, H2BC26, H2BC27P, H2BC3, H2BC6, H2BC8, H2BC9, H3C1, H3C11, H3C12, H3C13, H3C14, H3C15, H3C2, H3C3, H3C4, H3C6, H3C7, H3C8, H3P38, H4C1, H4C11, H4C13, H4C14, H4C16,
H4C2, H4C3, H4C4, H4C5, H4C6, HACD2, HACD4, HAS2, HAS3, HBEGF, HCAR2, HCAR3, HCG4, HCG4B, HCG4P7, HDAC1P1, HDAC9, HDGFP1, HEBP2, HEG1, HENMT1, HERC5, HERC6, HES2, HIF1AP1,
HIGD1AP1, HIGD1AP6, HIGD2B, HINT3, HIPK3, HIVEP2, HLA-A, HLA-B, HLA-DRA, HLA-E, HLA-F, HLA-K, HLA-U, HLA-V, HMCN2, HMGA1P8, HMGB1P13, HMGB1P17, HMGB1P23, HMGB1P41, HMGB1P9, HMGB3P14, HMGB3P17, HMGB3P2, HMGB3P20,
HMGB3P30, HMGB3P4, HMGN2P16, HMGN2P35, HMGN2P36, HMSD, HNF4G, HNRNPA1P33, HNRNPA1P51, HNRNPA1P64, HNRNPA1P76, HNRNPMP1, HOXA1, HOXA10, HOXA7, HOXA9, HOXB1, HOXC11, HOXC12, HOXC13, HOXD10, HOXD11, HOXD9, HPDL, HPS3,
HR, HS3ST1, HS3ST2, HSBP1L1, HSD17B3, HSD3B1, HSD3B2, HSD3BP5, HSP90AB1, HSPA2, HSPA8P19, HSPE1P25, HSPE1P28, HTATIP2, HTATSF1P2, HTR3E, HTR7, HTRA3, IAH1, IBSP, IDI1, IFFO2, IFI16, IFI27, IFI27L2,
IFI35, IFI44, IFI44L, IFI6, IFIH1, IFIT1, IFIT1B, IFIT2, IFIT3, IFIT6P, IFITM10, IFITM3, IFITM9P, IFNE, IFNL1, IFNL2, IFNL3P1, IFNLR1, IFNWP19, IFT38, IFT57, IFT70A, IFT74, IFT80, IGF2BP2,
IGFBP3, IGFBP6, IGFBP7, IGFL1P1, IGKV1OR2-108, IGSF3, IGSF9, IKZF2, IL12RB2, IL15RA, IL18, IL18R1, IL1A, IL1B, IL1RAP, IL1RAPL2, IL1RN, IL20RA, IL20RB, IL22RA1, IL25, IL31RA, IL36G, IL36R, IL36RN,
IL38, IL7R, ILDR1, IMPACT, IMPG1, INAVA, INHBB, INPP4B, INSIG1, INSL3, INTS8, IP6K3, IPMK, IPO7, IPO7P2, IPPKP1, IQANK1, IQCJ, IRF1, IRF2, IRF5, IRF6, IRF7, IRX2, ISCA1P4,
ITCH, ITGA2, ITGA3, ITGA6, ITGB1, ITGB4, ITGB6, ITGB8, ITGBL1, ITLN1, ITPKB, ITPRIPL2, IVL, JADE2, JAG1, JPH2, KATNBL1P2, KATNBL1P3, KCNN4, KCNQ5, KCP, KCTD1, KCTD12, KDF1, KDM1A,
KDM2A, KDSR, KHDC1L, KHDC1P1, KIAA0040, KIAA0930, KIAA1671, KIF13B, KIF16B, KIF3B, KIRREL1, KITLG, KL, KLC3, KLF13, KLF15, KLF17P2, KLF3, KLF4, KLF5, KLF7, KLF7P1, KLHDC1, KLHDC3, KLHL24,
KLHL27, KLHL31, KLHL5, KLHL7, KLK10, KLK11, KLK13, KLK5, KLK6, KLK7, KLK8, KLK9, KPNA4, KPNA6, KPNA7, KRABD5P1, KRT13, KRT14, KRT15, KRT16, KRT16P5, KRT16P6, KRT17, KRT17P2, KRT17P4,
KRT17P6, KRT18P57, KRT18P68, KRT23, KRT3, KRT31, KRT33A, KRT33B, KRT34, KRT4, KRT5, KRT6A, KRT6B, KRT7, KRT74, KRT75, KRT77, KRT78, KRT79, KRT80, KRT81, KRT86, KRT87P, KRT8P26, KRT8P4,
KRT8P46, KRT9, KRTAP1-3, KRTAP4-1, KRTCAP3, KTN1, LACTBL1, LAD1, LAGE3P1, LAMA3, LAMA4, LAMB3, LAMC2, LAMTOR5P1, LAPTM4B, LAPTM4BP1, LARP4P, LBH, LCA5, LCE5A, LCN2, LDC1P, LDHAL6B, LDLR, LEMD1,
LGALS3, LGALS3BP, LGALS7B, LGALS8, LGR6, LHX1, LIMA1, LIN7C, LIPA, LIPH, LIPJ, LIPM, LITAF, LOXL2, LPAR1, LPAR3, LPAR5, LPGAT1, LPP, LRATD1, LRATD2, LRP1, LRP11, LRP4, LRRC1,
LRRC37A15P, LRRC58, LRTM1, LSM3P4, LST1, LTA4H, LTBR, LUM, LY6D, LY6E, LY6K, LY75, LY75-CD302, LY96, LYARP1, LYPD2, LYPD3, LYPD5, LYPD6B, MAB21L4, MACC1, MAGEA4, MAL, MAL2, MALL,
MAOA, MAP3K13, MAP3K9, MAP7, MAPK10, MAPK6P3, MAPKBP1, MARCKSL1P1, MARCO, MARK1, MARK2P8, MAT2B, MATN2, MBD2, MBNL1, MBNL2, MBOAT2, MBP, MCC, MCCC1, MCTP2, MDFI, ME1, MEAK7, MECOM,
MED12L, MED18, MED20, MED30, MEIS3P1, MEMO1P1, MESP2, MET, METTL15P1, MFN1, MFSD6, MGAT4EP, MIB1, MICAL2, MICC, MIER1, MILR1, MINDY2, MLF1, MLIP, MMP13, MMP14, MMP2, MMP28, MMP7,
MMRN2, MNS1, MOB1A, MOCOS, MOK, MORC3, MORN5, MOSPD2, MPEG1, MPPED2, MPZL2, MR1, MRGPRX3, MROH7, MRPL14, MRPL42P4, MRPL45P1, MRPS10, MRPS10P1, MRPS17, MRPS18A, MRPS18B, MRPS21P9, MRPS36P2, MSL2,
MSMO1, MST1R, MT1DP, MT1E, MT1L, MTAP, MTAPP1, MTATP6P26, MTCO1P23, MTCO1P29, MTCO1P46, MTCO2P22, MTCO3P15, MTCO3P2, MTCO3P23, MTCO3P43, MTCYBP23, MTCYBP7, MTDH, MTF1, MTFR1, MTHFD1P1, MTHFD2P5, MTHFD2P7, MTMR11,
MTND3P23, MTND4LP14, MTND4P26, MTND5P23, MTND5P28, MTND5P32, MTND5P7, MTND6P24, MTRNR2L1, MTRNR2L10, MTRNR2L11, MTRNR2L12, MTRNR2L13, MTRNR2L2, MTRNR2L4, MTRNR2L6, MTRNR2L7, MTRNR2L8, MTURN, MUC16, MUC20, MUC4, MX1, MX2, MXD1,
MXRA5, MXRA5Y, MYEOV, MYH14, MYH16, MYL12AP1, MYL12BP2, MYL6P1, MYL9, MYO1B, MYO1E, MYO5B, MYO5BP1, MYO5BP2, MYO5BP3, MYOF, MYOT, MYZAP, MZT1P1, MZT1P2, NAA20, NAA50, NAB1, NACA2, NAMPT,
NAMPTP1, NAP1L4P2, NBEAP3, NBL1, NBPF14, NBPF19, NBPF8, NCBP2, NCEH1, NCF2, NCK1, NCKAP1, NCOA2, NCOA7, NCS1, NDFIP2, NDRG1, NDUFA3P2, NDUFA8P1, NDUFAB1P1, NDUFAF4P4, NDUFB1, NDUFB4P11, NDUFB4P6, NECTIN1,
NECTIN4, NEFM, NEK11, NEMP2, NET1, NETO2, NEURL3, NF1P11, NFKBIA, NFKBIZ, NGEF, NGFR, NHLH2, NHLRC1, NHP2P2, NHS, NHSL3, NIBAN1, NID1, NIFKP8, NIN, NIP7P2, NIPAL1, NIPAL2, NIPAL3,
NIPAL4, NIPSNAP2, NKX1-2, NKX2-8, NLRC5, NLRP10, NLRP2, NLRP3P1, NLRP7, NMBR, NMI, NMNAT1P3, NMNAT3, NMU, NOD2, NOP56P2, NOTCH2NLA, NOX1, NPBWR1, NPM1P37, NPR1, NPY4R, NPY4R2, NRAS, NRG1,
NRG2, NRG4, NRIP3, NRSN1, NSD3, NSMAF, NSUN7, NT5C2, NT5C3A, NT5DC4, NTF3, NTF4, NUCKS1, NUDT16, NUDT19P4, NUDT2, NUDT21, NUTF2P2, OAS1, OAS2, OAS3, OASL, OAT, OCIAD2, ODF2L,
ODF4, OLFML2A, OLR1, OOSP1P2, OPA1, OPTN, OR10A3, OR10A6, OR10AB1P, OR13H1, OR13K1P, OR14K1, OR1J2, OR1J4, OR2A13P, OR2A20P, OR2A3P, OR2A42, OR2A5, OR2A7, OR2B7P, OR2C3, OR2J2, OR5E1P, OR5P2,
OR6B1, OR6J1, OR7E10P, OR7E122P, OR7E145P, OR7E31P, OR7E36P, OR7E41P, OR7E62P, OR7E83P, OR8R1P, OSBPL10, OSBPL11, OSBPL1A, OSBPL3, OSCP1, OSTCP8, OTUD1, OVCH2, OVOL1, OXTR, P2RX6, P2RX6P, P2RY12, P2RY14,
P2RY2, P3H2, PADI1, PAGE3, PAK6, PAPLN, PARD3, PARL, PARP14, PARP8, PARP9, PATJ, PAWR, PAX9, PBK, PCDH1, PCDH18, PCDH7, PCED1B, PCGF6, PCGF7P, PCOLCE2, PCSK5, PCSK9, PDCD10,
PDCD1LG2, PDCL2, PDGFA, PDHA1P1, PDLIM1, PDLIM1P1, PDLIM4, PDP1, PDZK1IP1, PELI3, PER3, PERP, PFKFB2, PFN2, PGAP1, PGLYRP3, PGLYRP4, PHB1P15, PHB1P2, PHC3, PHETA2, PHLDA1, PHLDA3, PHLDB2, PHLPP1,
PI15, PI3, PIGR, PIGV, PIGX, PIK3C2A, PIK3CA, PINLYP, PIR, PITPNM3, PKN2, PKP1, PKP2, PKP3, PLA2G2F, PLA2R1, PLAAT2, PLAAT4, PLAU, PLAUR, PLB1, PLCG2, PLCH2, PLEK2, PLEKHA4,
PLEKHA6, PLEKHA7, PLEKHG3, PLK2, PLLP, PLPBP, PLPP2, PLSCR1, PLTP, PLXNA1, PM20D1, PMAIP1, PODNL1, POF1B, POLD2P1, POLR1C, POLR2M, POLR3DP1, POMK, PON3, PORCN, POT1, POU2AF3, POU3F4, POU5F1P5,
PPARGC1A, PPEF2, PPFIA1, PPL, PPP1CB, PPP1R11P1, PPP1R12B, PPP1R14C, PPP1R18, PPP1R2P1, PPP2R2B, PPP2R3A, PRDX2P4, PRDX5, PRELID2, PRKAG3, PRKAR1AP1, PRKCI, PRMT3, PRNP, PROM2, PROSER2, PRPS2, PRR15, PRR23B,
PRR30, PRR5-ARHGAP8, PRRG4, PRSS1, PRSS21, PRSS22, PRSS3, PRSS41, PRSS8, PRTFDC1, PRXL2A, PSAPL1, PSCA, PSD3, PSD4, PSMA2P2, PSMB8, PSMB9, PSMC1P10, PSMC1P5, PSMD10P2, PSMD4P1, PSME1, PTAFR, PTBP3,
PTCH2, PTEN, PTGER2, PTGES, PTGES3P1, PTGFRN, PTGR1, PTGS1, PTH2R, PTK2, PTK2B, PTK6, PTK7, PTPN13, PTPN14, PTPN2, PTPN2P1, PTPRE, PTPRU, PTPRZ1, PYCARD, PYGL, PYY2, QRSL1P1, QTRT2,
RAB11FIP1, RAB12, RAB13, RAB19, RAB22A, RAB25, RAB27B, RAB33A, RAB34, RAB37, RAB38, RAB43P1, RAB7B, RABGAP1L, RAC1P2, RAC2, RAD17P2, RAD1P2, RAD51AP1P1, RAD51AP2, RAET1E, RAET1G, RAET1L, RAG1, RALGPS2,
RAP1AP, RAP2B, RAPGEF5, RAPGEFL1, RARG, RARRES1, RASAL1, RASAL2, RASD2, RASGEF1A, RASGRF1, RASIP1, RASL11B, RASL12, RASSF10, RAVER2, RBBP4P2, RBM17P1, RBM22P4, RBMS2, RBMS3, RCC2P4, REEP3, REL, RELB,
REPS2, RFESDP1, RGS10, RGS17P1, RGS20, RGS21, RGS9, RHBDL2, RHCG, RHEBP1, RHEBP3, RHOD, RIBC2, RIGI, RIMBP3C, RIN2, RIN3, RIOK3, RIOX2, RIPK4, RLIM, RMP64, RNASE10, RNASE7, RNASE9,
RND3, RNF11, RNF128, RNF13, RNF144B, RNF149, RNF152, RNF168, RNF19B, RNF212, RNF213, RNF217, RNLS, RNY4P13, ROCK1P1, RP1L1, RPE65, RPEP3, RPEP4, RPL12P30, RPL12P31, RPL12P47, RPL12P49, RPL13P12, RPL13P4,
RPL17P11, RPL17P43, RPL21P120, RPL21P13, RPL22L1, RPL23AP1, RPL23AP10, RPL23AP11, RPL23AP23, RPL23AP40, RPL23AP67, RPL23AP77, RPL27AP, RPL27AP8, RPL29P19, RPL29P3, RPL30, RPL30P11, RPL30P13, RPL30P14, RPL30P15, RPL30P2, RPL30P3, RPL30P5, RPL31P2,
RPL31P20, RPL31P35, RPL32P31, RPL34P22, RPL35A, RPL35AP21, RPL35AP33, RPL35P6, RPL36AP10, RPL36AP26, RPL36AP39, RPL36AP51, RPL37AP1, RPL37P1, RPL39, RPL39L, RPL39P26, RPL39P38, RPL5P17, RPL7AP57, RPL7AP69, RPL7L1, RPL7L1P10, RPL7P14, RPL7P51,
RPL9P28, RPLP1P6, RPN1, RPP25, RPS10P18, RPS12P21, RPS12P5, RPS13, RPS15AP16, RPS15AP32, RPS16P5, RPS20P1, RPS20P24, RPS20P25, RPS20P31, RPS20P35, RPS21P1, RPS23P1, RPS24P13, RPS26P49, RPS26P8, RPS27P16, RPS27P29, RPS2P25, RPS2P28,
RPS3AP23, RPS3AP34, RPS3AP43, RPS4XP23, RPS4XP3, RPS4XP4, RPS6, RPS6P8, RPS8, RPS9P1, RPSAP41, RPSAP52, RPSAP60, RPTN, RSAD2, RSRC1, RTKN2, RTP3, RTP4, RUBCN, RUNX2, RYK, RYR1, S100A10, S100A11,
S100A11P1, S100A16, S100A2, S100A5, S100A6, S100A7, S100A8, S100A9, S100P, S1PR5, SAA1, SAA2, SAA2-SAA4, SAA4, SACK1A, SACK1B, SACK1E, SACK1F, SACK1H, SALL4P6, SAMD12, SAMD13, SAMD9, SAMD9L, SAP18P2,
SAR1A, SASH1, SAXO1, SBF2, SCARA3, SCD, SCDP1, SCEL, SCGB1A1, SCGB3A2, SCML2P1, SCNN1A, SCPEP1, SCRN1, SDAD1P2, SDC1, SDC4, SDCBP2, SDCBPP1, SDCCAG8, SDHDP6, SDR16C5, SDR42E1, SDR9C7, SEBOX,
SEC16B, SEMA3A, SEMA3C, SEMA3E, SEMA4A, SEMA4B, SEMA5A, SENP5, SEPTIN10, SEPTIN14P2, SEPTIN7P1, SERINC2, SERINC5, SERP1, SERPINB12, SERPINB13, SERPINB2, SERPINB3, SERPINB4, SERPINB5, SERPINB7, SERPINB8, SETP10, SETP11, SETP14,
SETP21, SF3A3P1, SFN, SGMS2, SH3BP1, SH3GLB1, SH3PXD2A, SH3TC2, SHROOM2, SHROOM3, SIAE, SIAH2, SIGLEC1, SIRPB2, SKIL, SLC10A6, SLC12A6, SLC12A8, SLC15A2, SLC15A3, SLC16A5, SLC1A3, SLC22A16, SLC25A24, SLC25A36,
SLC25A39P1, SLC25A3P1, SLC25A6P5, SLC28A1, SLC2A9, SLC30A7, SLC34A1, SLC35A3, SLC35A5, SLC38A4, SLC38A5, SLC38A6, SLC39A2, SLC44A1, SLC44A3, SLC52A1, SLC52A3, SLC5A12, SLC6A11, SLC71A1, SLC7A4, SLC8A1, SLC9A3P2, SLC9C1, SLCO1B3,
SLCO3A1, SLFN5, SLK, SLPI, SLURP1, SMC1B, SMCO2, SMCO3, SMIM18, SMIM19, SMIM22, SMIM9, SMKR1, SMOC2, SMTNL1, SMU1, SNAI2, SNCG, SNN, SNRPCP19, SNRPEP9, SNRPGP10, SNRPGP18, SNRPGP5, SNX13,
SNX18P24, SNX18P7, SNX7, SORCS2, SOWAHB, SOWAHC, SOX15, SOX30, SOX7, SP100, SP6, SP7, SPA17P1, SPANXB1, SPARCL1, SPATA12, SPATA16, SPATA20P1, SPATS2L, SPG21, SPINT1, SPINT2, SPO11, SPOCD1, SPOCK3,
SPP1, SPRR1A, SPRR1B, SPSB1, SPTY2D1, SQLE, SQOR, SRC, SRD5A1P1, SREK1IP1, SRGAP3, SRP72P1, SRPX2, SSH1, SSH3, SSPN, SSX7, ST14, ST6GALNAC2, ST6GALNAC5, ST8SIA1, STAC, STAT4, STEAP1B, STEAP4,
STK17B, STK24, STK3, STK39, STK4, STON2, STRCP1, STX6, STX8P1, SUB1P3, SUCLG2P2, SULF2, SUMF2, SUMO2P13, SUMO2P15, SUMO2P18, SUMO2P8, SUSD3, SVIL, SVIL2P, SWAP70, SYCE3, SYK, SYNE2, SYNPO,
SYPL1, SYT14, SYT16, SYT8, SYTL3, TACR3, TACSTD2, TAF8, TAFA3, TAGLN3, TANC1, TAS2R38, TAS2R40, TAS2R7, TASP1, TATDN1P1, TBC1D2, TBC1D23, TBC1D31, TBC1D32, TBC1D3H, TBL1XR1, TBPL2, TCEA1, TCEAL3,
TCP11L2, TCTN1, TEF, TEX101, TEX35, TFAP2C, TFG, TGFA, TGFB1I1, TGFB2, TGFBI, TGM1, TGM7, THAP12P3, THBD, THEM5, THEMIS2, THNSL2, THRB, THSD7B, TIGD4, TIMM9P1, TIMP3, TIMP4, TINAGL1,
TINCR, TIPARP, TLK2P1, TLR1, TLR2, TLR3, TLR5, TM4SF1, TM4SF19, TM4SF19-DYNLT2B, TMBIM1, TMBIM6, TMC1, TMC4, TMCC3, TMED10P2, TMED11P, TMEM106B, TMEM125, TMEM14A, TMEM14EP, TMEM154, TMEM156, TMEM171, TMEM176B,
TMEM200B, TMEM204, TMEM229B, TMEM265, TMEM270, TMEM41A, TMEM47, TMEM51, TMEM54, TMEM59, TMEM61, TMEM67, TMIE, TMOD3, TMPRSS13, TMPRSS4, TMPRSS7, TMSB10, TMSB10P1, TMSB10P2, TMSB4X, TMSB4XP1, TMSB4XP2, TMSB4XP4, TMSB4XP6,
TMSB4XP8, TMT1AP1, TNFAIP2, TNFAIP3, TNFRSF21, TNFRSF8, TNFSF10, TNFSF12-TNFSF13, TNFSF18, TNNT3, TNPO1P1, TNS4, TOR1AIP2, TOX, TOX2, TP63, TPD52L1, TPI1P3, TPM2, TPM4P1, TPMTP2, TPPP3, TPRG1, TPST2P1, TPT1P1,
TPT1P3, TPT1P7, TRAF3IP3, TRBV29-1, TRBV6-9, TRERF1, TRGVB, TRIM16L, TRIM22, TRIM29, TRIM31, TRIM34, TRIM44, TRIM53CP, TRIM55, TRIM6-TRIM34, TRIML1, TRPS1, TRPV4, TRPV6, TSHB, TSPAN1, TSPAN15, TSPAN2, TSTD1,
TTC22, TTC39A, TTC39B, TTC39DP, TTC4P1, TTC9, TUBA3GP, TUBB8, TWF1P1, TXNDC8, TXNP5, TXNRD3, TYMP, U2SURP, UBA52P5, UBA7, UBBP2, UBC, UBE2C, UBE2CP3, UBE2D3P1, UBE2H, UBE2L6, UBE2Q2, UBE2Q2P10,
UBE2V2P4, UBE2W, UBL4B, UBR2, UBXN7, UGCG, UGT1A1, UGT1A10, UGT1A11P, UGT1A12P, UGT1A13P, UGT1A2P, UGT1A3, UGT1A4, UGT1A5, UGT1A6, UGT1A7, UGT1A8, UGT1A9, UHMK1, ULBP2, UNC5B, UNC93B1, UPF2, UPK2,
UPK3B, UPK3BL1, USH1G, USP17L1, USP17L2, USP17L7, USP29, USP31, VANGL2, VAV3, VAX1, VCPIP1, VEGFA, VEGFC, VGLL1, VIRMA, VN1R110P, VN1R21P, VOPP1, VPS26AP1, VPS35, VPS4B, VSIR, VSNL1, VSTM5,
VSX2, VWA2, VWA3B, WDR47, WDR74, WFDC2, WFDC3, WNT10A, WNT4, WNT7A, WNT7B, WWC3, WWTR1, XCL1, XDH, XKR9, XKRX, XRN1, YBX2P1, YEATS2, YES1, YPEL5P2, YWHAZ, YWHAZP2, YWHAZP3,
YWHAZP5, YWHAZP6, ZBED2, ZBTB41, ZBTB45P1, ZBTB8OSP2, ZC3H12A, ZC3HAV1, ZDHHC1, ZDHHC13, ZDHHC18, ZDHHC4P1, ZEB2P1, ZFP64, ZFP64P1, ZFP90, ZMAT4, ZMYM1, ZNF114, ZNF148, ZNF165, ZNF185, ZNF252P, ZNF292, ZNF354B,
ZNF365, ZNF395, ZNF460, ZNF462, ZNF469, ZNF484, ZNF488, ZNF532, ZNF639, ZNF750, ZNF75A, ZNF861P, ZNF962P, ZNFX1, ZNRF2, ZRANB1, ZSCAN31, ZZZ3
